GO term: ATPase complex
Species: Schizosaccharomyces pombe
Database: Gene Ontology annotations
Description: A protein complex which is capable of ATPase activity.
Identifier: GO:1904949
Parent terms: is a catalytic complex
Child terms with annotated genes: proton-transporting V-type ATPase complex (15); SWI/SNF superfamily-type complex (50); cytosolic [4Fe-4S] assembly scaffold complex (2)
Aspect: cellular component
Evidence codes: IBA biological aspect of ancestor

Genes annotated directly (1):
- ubx3 (UBX domain-containing protein Ubx3): part of, IBA

Further genes annotated to more specific terms (67):
act1 alp5 arp42 arp5 arp6 arp8 arp9 bdf1 clr1 clr2 clr3 hap2 iec1 iec3 iec5 ies2 ies4 ies6 ino80 mit1 msc1 mst1 nbp35 nht1 rsc1
rsc4 rsc58 rsc7 rsc9 rvb1 rvb2 sfh1 snf21 snf22 snf30 snf5 snf59 sol1 SPOM_SPAC2F3.18C SPOM_SPAC806.02C ssr1 ssr2 ssr3 ssr4 swc2 swc3 swc4 swc5 swr1 tfg3
tra2 vma1 vma10 vma11 vma13 vma16 vma2 vma3 vma4 vma5 vma6 vma7 vma8 vma9 vph1 vps71 yaf9
